Organism: Homo sapiens
Source: Harmonizome
Disease- or phenotype-causing gene mutations for heritable human diseases or phenotypes curated from biomedical publications

prolidase deficiency: PEPD
saccharopinuria: AASS
iminoglycinuria, digenic: SLC36A2, SLC6A19, SLC6A20
{dystonia-1, modifier of}: TOR1A
c syndrome: CD96
  C syndrome is a rare multiple congenital anomaly/intellectual disability syndrome characterized by trigonocephaly and metopic suture synostosis, dysmorphic facial features, short neck, skeletal anomalies, and variable intellectual disability. (Orphanet Rare Disease Ontology, Orphanet_1308)
lathosterolosis: SC5D
  Lathosterolosis is an extremely rare inborn error of sterol biosynthesis characterized by facial dysmorphism, congenital anomalies (including limb and kidney anomalies), failure to thrive, developmental delay and liver disease. (Orphanet Rare Disease Ontology, Orphanet_46059)
enterokinase deficiency: TMPRSS15
primrose syndrome: ZBTB20
lowe syndrome: OCRL
emberger syndrome: GATA2
  Deafness - lymphedema - leukemia is a very rare, serious syndromic genetic disorder characterized by primary lymphedema, immunodeficiency, and hematological disorders. (Orphanet Rare Disease Ontology, Orphanet_3226)
wolfram syndrome: WFS1
  A genetic disease that is characterized by diabetes mellitus, optic atrophy, and deafness as well as various other possible disorders and has_material_basis_in autosomal recessive inheritance of homozygous or compound heterozygous mutation in the gene encoding wolframin (WFS1). (Human Disease Ontology, DOID_10632)
mannosidosis, beta: MANBA
abcd syndrome: EDNRB
  An autosomal recessive disease that is characterized by albinism, black lock, cell migration disorder of the neurocytes of the gut and sensorineural deafness and has_material_basis_in a mutation in the endothelin B receptor gene (EDNRB). (Human Disease Ontology, DOID_0050600)
glutathioninuria: GGT1
cranioosteoarthropathy: HPGD
  Cranio-osteoarthropathy (COA) is a form of primary hypertrophic osteoarthropathy (see this term) characterized by delayed closure of the cranial sutures and fontanels, digital clubbing, arthropathy, and periostosis. (Orphanet Rare Disease Ontology, Orphanet_1525)
cole disease: ENPP1
bamforth-lazarus syndrome: FOXE1
  OMIM mapping confirmed by DO. [SN]. (Human Disease Ontology, DOID_0050655)
argininemia: ARG1
  An urea cycle disorder that involves arginase deficiency resulting in elevated levels of plasma arginine. (Human Disease Ontology, DOID_9278)
fibrochondrogenesis 2: COL11A2
andersen syndrome: KCNJ2
  A long QY syndrome that has_material_basis_in autosomal dominant inheritance of a mutation in the KCNJ2 gene which disrupts the rhythm of the heart's lower chambers (ventricular arrhythmia) and results_in an unusually small lower jaw (micrognathia), low-set ears, and an abnormal curvature of the fingers called clinodactyly. (Human Disease Ontology, DOID_0050434)
agnathia-otocephaly complex: PRRX1
anisomastia: ANMA
pycnodysostosis: CTSK
  An osteochondrodysplasia that has_material_basis_in a mutation in the CTSK gene which results_in dwarfism, brittle bones, osteopetrosis, shortening of the distal phalanges. (Human Disease Ontology, DOID_0080038)
alazami syndrome: LARP7
{pseudoxanthoma elasticum, modifier of severity of}: XYLT1, XYLT2
pendred syndrome: SLC26A4
  Pendred syndrome (PDS) is a clinically variable genetic disorder characterized by bilateral sensorineural hearing loss and euthyroid goiter. (Orphanet Rare Disease Ontology, Orphanet_705)
ovarioleukodystrophy: EIF2B2, EIF2B4, EIF2B5
caffey disease: COL1A1
  A bone inflammation disease that causes bone changes, soft tissue swelling and irritability in infants. The disease has been associated with COL1A1 gene. It has_symptom soft-tissue swelling, has_symptom bone lesions, and has_symptom irritability. (Human Disease Ontology, DOID_4257)
[?hyperproglucagonemia]: GCG
riddle syndrome: RNF168

Collection: OMIM Gene-Disease Associations
